Cell type: Dendritic cell, Intestine, Invasive adenocarcinoma
Species: Mus musculus
Database: CellMarker 2.0
Cell Ontology: CL:0000451
Papers: Tumor-initiating stem cell shapes its microenvironment into an immunosuppressive barrier and pro-tumorigenic niche. Cell reports 2021 (PMID 34496236)
Tissue: Intestine
Condition: Invasive adenocarcinoma

Marker genes (1):
- Itgax (integrin alpha X): experiment (PMID 34496236)
